JRKL (JRK like)
Homo sapiens, ChEA3 tissue library, retina

Content: genes co-expressed with the factor in samples of this tissue

Co-expressed genes (300):
ABC14-864958H18.2 EIF3LP1 RP11-382D8.3 RP11-728K20.1 LDHBP3 TEX56P RP11-309P22.1 RP5-1092L12.2 NEPNP EEF1B2P2 NPIPB6 CYP4F62P RP11-224O19.5 AL133244.1 DNAJA1P4 AC006987.6 ARX HSPE1P10 OR7E59P SLC35F3 PRKG2 RP11-449H3.1 SERBP1P1 RP11-153M3.1 OR2B6
NPM1P23 TRIM51BP RP11-831F12.3 RP11-382N13.1 RP11-463C8.5 RP11-510I21.1 RP11-328C8.2 CALHM1 FTH1P10 GAPDHP70 RP4-775C13.1 ST13P5 AC108868.3 DLX6 HARBI1 AC092159.1 RESP18 EIF4BP8 OOSP2 RP1-228P16.7 CXADRP3 HMGA1P6 HNRNPA1P42 RPL3P12 GRIP2
RP11-114H24.2 AC007238.1 RPS20P20 RP11-416L21.1 HNRNPA1P12 RP4-663N10.2 RP11-350G24.2 PHACTR2P1 HNRNPA1P37 HSPE1P16 RP11-468N14.09 RPL32P34 RP4-801G22.3 ACTBP9 RP1-191J18.65 RPL26P31 RP4-592A1.2 CDX2 RP11-325E5.4 KLHL2P1 CCDC169-SOHLH2 MTND4LP3 OR7E106P HNRNPA1P67 TRAV8-7
CDCA4P4 OR5AM1P FTH1P25 RP1-300I2.2 LARP1P1 SPATA31D3 IGHV1-12 TRAV9-2 CABYRP1 AKAP17BP ATP8A2P3 CTD-2353N24.1 MRRFP1 AC136616.1 RP11-146P2.1 ANP32BP1 HMGB1P37 CACYBPP1 MTCO2P24 CHRNA9 RIOK3P1 OR6X1 EEF1GP6 RP11-108B14.4 RTL9
ASTL RP1-102G20.2 HSPD1P2 RP1-102E24.6 HNRNPA1P71 SNRPGP12 ODCP RPA2P2 RP4-614C10.3 IQCF5 ASS1P12 AC009480.4 GAPDHP27 RPSAP34 ACTBP1 RP11-864N7.1 MTND2P9 VIL1 RP4-816N1.8 UBE2HP1 LUZP4P1 IGKV1OR22-1 Z98941.1 KLHL10 FSHB
RPS7P12 CCR6 CH17-333M13.1 MAP2K4P1 POLR3GP2 IGHV3OR15-7 RP11-812E19.13 GOLGA6L17P FCER2 RP13-210D15.8 RP3-428A13.1 RP11-314A15.2 CTB-152G17.4 RP13-157F18.2 PRR9 RP5-836E8.1 CCL19 RP3-359N14.1 HNRNPA3P3 HMGB3P17 AC019097.7 MARK2P11 KRT83 AC008850.3 GP5
RP11-1J11.1 RPL21P17 CLCN1 ABCD1P3 RP4-742C19.12 ALLC OR2B11 SLC25A5P7 CYLC1 OR7E105P RP11-266L9.1 RP11-438P9.2 RP11-279O22.1 RP13-644M16.3 C16orf46 ACTR3BP3 MTND4LP22 API5P2 LLNLR-304A6.2 TMPRSS11GP IGKV1OR2-2 CUBNP2 HNRNPA1P65 SIGLEC22P SYNE4
MC5R MYO5BP1 RP4-633H17.2 GAPDHP15 OR4C15 TSPY5P PDLIM1P2 TRIM64 AP000593.6 NCK1 HMGB3P27 NPM1P11 AC092578.1 RP11-432M8.18 RP11-417L14.1 RP11-69H7.2 IGKV1-17 SNRPGP11 NTF6A RP11-104C4.2 AC002543.2 RP11-266I3.7 OR5BE1P AC106883.1 RP11-560A7.1
RP11-472E5.3 MMP13 CCNB1IP1P3 RP3-455H14.1 MTCO2P20 SEMG2 AL662852.1 AL929561.1 BX248413.1 CR388407.1 CR547123.1 CR933783.1 HDGFL1 MTND6P12 RP11-548K12.12 AC097499.2 RP11-365P13.6 B3GNT2P1 RNGTTP1 RP11-298E10.1 MIPEPP2 RP11-558F24.2 GPR3 HMGB1P21 VN1R66P
FKBP4P8 AP000361.2 OR7E46P RP11-477J21.2 AC005077.8 SOFU1 ARL2BPP7 RP11-750I4.2 OR8H2 SDHCP1 ADAM20P3 RP11-152F13.10 RP11-259P15.1 MAPRE1P3 SLC9A3P2 RAB9BP1 RPSAP62 HAUS4P1 UBE2V1P11 SRRM1P2 RP11-471G13.2 CTD-2314B22.2 IGHV1OR15-9 IGHD3-16 RP11-341A22.1
LINC03052 ELK1P1 RP5-964H19.4 RP11-453N3.7 RP5-937E21.1 OR5G1P RP11-95P2.4 RP11-405F3.2 OR10G1P RP11-486M3.2 TRMT112P1 FKBP4P2 TRAV15 RP11-191A15.4 RP11-178C3.7 OR11H2 RP3-347M6.2 TRBV9 DEFB112 OR10H1 SS18L2P2 RP11-557C9.3 MTND1P33 MTCYBP8 OR4R2P
RP11-483E23.7 RP11-568J23.7 MRPL50P2 RP11-758I14.2 IGKJ3 OR5BN2P CTD-2282P23.1 CSTP2 SLC20A1P1 HMGB3P5 NTF6G IGHV3-63 DPH3P2 RP11-435I3.1 CYP2A7P1 ADAM6 RP11-192C21.3 GPM6BP3 TAAR2 AC007969.4 RP11-696N14.3 OR2Q1P CTD-2561J22.1 KRTAP4-5 SPDYC
